Organism: Homo sapiens
Source: Harmonizome dataset DGIdb Drug Targets 2026
Set type: drug
Association: protein-drug associations by data aggregation and curation
Measurement: association by data aggregation

Genes (10):
MMP1, GNRH1, GNRHR, SMAD3, CYP1A2, CYP2C9, CYP2C19, CYP2D6, CYP3A4, AR

Gene set: LEUPROLIDE ACETATE
Link: https://dgidb.org/results?searchType=drug&searchTerms=LEUPROLIDE ACETATE
